kinetochore microtubule
Bos taurus, Gene Ontology annotations

Any of the spindle microtubules that attach to the kinetochores of chromosomes by their plus ends, and maneuver the chromosomes during mitotic or meiotic chromosome segregation.

Identifier: GO:0005828
Synonyms: pole-to-kinetochore microtubule
Parent terms: is a spindle microtubule
Aspect: cellular component
Evidence codes: IBA biological aspect of ancestor; IEA electronic annotation

Genes annotated directly (2):
- BBLN (bublin coiled coil protein): colocalizes with, IEA
- KNTC1 (kinetochore associated 1): is active in, IBA | located in, IEA

Genes annotated directly: located in, IEA (9):
CENPE CHMP5 CHMP4C CHMP3 ZW10 KIF18A CHMP4A CHMP6 CHMP1B
